# NFIC (nuclear factor I C)

Organism: Homo sapiens
Source: ChEA3 tissue library, muscle
Content: genes co-expressed with the factor in samples of this tissue

Co-expressed genes (300):
MLXIP, MEF2D, NFIX, PNPLA7, TBC1D17, CAMK2B, MYH14, FHOD1, NFATC1, CBX7, PDE4A, SEMA6C, RASA4, DYRK1B, CAMTA2, RXRA, RGMA, CNKSR1, ASB16, TRIP10, FYCO1, PROB1, COX6A2, RTN2, RANBP10,
WDTC1, DGKZ, FHL3, DENND4B, AGPAT3, ASB10, C10orf71, SPEG, MAU2, D2HGDH, RNF123, TFEB, ZNRF1, MAP2K7, TRIM7, TOM1, ZNF592, PLCD3, PPP1R1A, MN1, TBX1, MLLT6, ATP2B2, SLC29A2, EPS15L1,
TRAPPC9, CTDNEP1, CARM1, CLCN1, STIM1, CLUH, SEMA4D, POU6F1, USP2, IPO13, KLHL38, CUEDC1, SH2B2, ZBTB47, TMEM94, SBK1, MAPT, SCN1B, SCN4A, VPS4A, LBX1, KIF1C, DVL1, RASA4B, PCIF1,
ADSS1, JPH1, FXYD1, NEURL1, EHBP1L1, CACNB1, TCEA3, SMTNL1, CBFA2T3, KCNT1, MAST2, ZNF865, GAMT, PACSIN3, HIF1AN, FLII, PACS2, RAD23A, TRIM54, SP2, EEPD1, MAP2K3, TOB2, CACNG6, INTS11,
SLC27A1, HEXD, ARAF, SPTBN4, CRAT, EEF1A2, JSRP1, FBRSL1, MLXIPL, KCNA7, FBXO31, CCDC9B, SYNPO, NFE2L1, TOB1, RNF10, NOL3, ANKRD23, DMTN, TESK1, SYPL2, FOXO4, MAMSTR, ARHGEF10L, ECHDC2,
PDK2, MYLK2, POLL, MAOB, ASPSCR1, ULK1, BCL6, SGCA, THRA, ARX, STAC3, ZBTB7A, LRRC20, GMPR, CACNG1, LGI4, ZNF784, DUSP26, GYS1, ATP2A1, MYBPC2, WNK2, CHCHD10, PLCD4, PER1,
ACADVL, TMOD4, SLC25A42, FBXW4, C19orf47, ZHX2, NATD1, ART1, PRPF40B, MAP3K10, MBP, TAF4, TEF, ABTB1, LRRC14B, HSF4, ATP5F1D, STAT5B, RERE, CHAD, PRR12, FOXJ2, BIN1, ECH1, MAP7D1,
MED25, RYR1, TCAP, SLC17A7, PHKG1, HOXC10, TMEM143, ARHGEF15, KEAP1, USP19, UBAC1, KANK3, ZNF76, KCNJ12, CAND2, COQ8A, TADA2B, HSPB6, SMTNL2, TNNC2, TMEM201, CELSR2, SLC2A4RG, PLPP7, ACHE,
KCNJ11, MAPK12, SOX13, ZNF358, NRDC, CORO6, NPEPL1, P2RY2, CARNS1, UCKL1, PLEKHM2, TMEM52, CHRNA10, ZNF423, TJAP1, PLIN5, SLC2A4, TLE1, TNNI2, CMBL, PPP6R2, RPUSD4, RORC, FAM50B, RASD2,
RNPEPL1, DCAF5, TSNARE1, PNPLA2, PERM1, EN1, EXOC3, ALDH1L1, PPM1J, HAGH, MACROD1, IMPA2, TECR, DNAJB6, TPCN1, TNNT1, TNNT3, MIB2, CYTH1, ILRUN, RPTOR, PRICKLE3, TACC2, CIROZ, PLA2G4F,
NLRX1, PGPEP1L, MYADML2, PHF2, CAMK2A, UBE2D4, HHATL, SRPK3, PTP4A3, IQSEC1, CCDC97, ACADS, RNF157, MAF1, CFAP46, UBE3B, CRYAB, CACNA1S, OGDH, PYGM, MYOZ3, ZNF341, FAAH, AKAP1, PEX5,
LDHD, H1-9P, ASB15, ADCY4, DIP2C, HEXIM2, MKNK2, RMND5B, PFKFB1, EZH1, WDR62, NOS1, ADHFE1, DBNDD1, SATB1, PADI2, GPT, TLE2, UNKL, CCDC92, STK25, RPL3L, CDK11B, TMEM38A, DCAF6
